Organism: Danio rerio
Source: Alliance of Genome Resources curated wild-type expression
Aspect: zebrafish anatomy

Genes expressed here (49):
- acot11a (acyl-CoA thioesterase 11a): (Segmentation:20-25 somites, RNA in situ); (Segmentation:26+ somites, RNA in situ); 1 more
- agr2 (anterior gradient 2): (Pharyngula:Prim-5, RNA in situ) PMID:17175205
- bmp4 (bone morphogenetic protein 4): (Pharyngula:Prim-5, RNA in situ) PMID:27747403
- bmpr2b (bone morphogenetic protein receptor type 2b): (Pharyngula:Prim-5, RNA in situ) PMID:18222420
- capn2b (calpain 2, (m/II) large subunit b): (Pharyngula:Prim-5, RNA in situ) PMID:18265014
- capns1b (calpain, small subunit 1 b): (Pharyngula:Prim-5, RNA in situ) PMID:18265014
- casp20 (caspase 20, apoptosis-related cysteine peptidase): (Pharyngula:Prim-5, RNA in situ) PMID:29791492
- casp6a (caspase 6, apoptosis-related cysteine peptidase a): (Pharyngula:Prim-5, RNA in situ) PMID:29791492
- cast (calpastatin): (Pharyngula:Prim-5, RNA in situ) PMID:18265014
- chpfa (chondroitin polymerizing factor a): (Pharyngula:Prim-5, RNA in situ) PMID:23703795
- cldne (claudin e): (Pharyngula:Prim-5, RNA in situ); (Pharyngula:Prim-5, RNA in situ) PMID:20014098
- cldnf (claudin f): (Segmentation:26+ somites, RNA in situ); (Segmentation:20-25 somites, RNA in situ); 1 more
- cnfn (cornifelin): (Segmentation:26+ somites, RNA in situ); (Segmentation:20-25 somites, RNA in situ); 1 more
- dlx3b (distal-less homeobox 3b): (Pharyngula:Prim-5, RNA in situ) PMID:17727832
- evx1 (even-skipped homeobox 1): (Segmentation:26+ somites, RNA in situ) PMID:11091087; (Pharyngula:Prim-5, RNA in situ) PMID:17727832; 2 more
- foxp1b (forkhead box P1b): (Pharyngula:Prim-5, RNA in situ) PMID:17876603
- fuca2 (alpha-L-fucosidase 2): (Segmentation:26+ somites, RNA in situ); (Segmentation:20-25 somites, RNA in situ); 1 more
- gpa33a (glycoprotein A33 (transmembrane), paralog a): (Pharyngula:Prim-5, RNA in situ); (Segmentation:26+ somites, RNA in situ); 1 more
- hs3st3b1b (heparan sulfate-glucosamine 3-sulfotransferase 3B1b): (Pharyngula:Prim-5, RNA in situ) PMID:26436547; (Pharyngula:Prim-5, RNA in situ) PMID:17075882
- ihha (Indian hedgehog signaling molecule a): (Pharyngula:Prim-5, RNA in situ) PMID:19123126
- isl2a (ISL LIM homeobox 2a): (Pharyngula:Prim-5, RNA in situ) PMID:29927984
- kita (KIT proto-oncogene, receptor tyrosine kinase a): (Segmentation:26+ somites, RNA in situ); (Segmentation:20-25 somites, RNA in situ); 2 more
- mapk3 (mitogen-activated protein kinase 3): (Pharyngula:Prim-5, RNA in situ) PMID:16774848
- mapk4 (mitogen-activated protein kinase 4): (Pharyngula:Prim-5, RNA in situ) PMID:16774848
- mical2b (microtubule associated monooxygenase, calponin and LIM domain containing 2b): (Pharyngula:Prim-5, RNA in situ) PMID:21035094
- mical3a (microtubule associated monooxygenase, calponin and LIM domain containing 3a): (Pharyngula:Prim-5, RNA in situ) PMID:21035094
- mmp15b (matrix metallopeptidase 15b): (Pharyngula:Prim-5, RNA in situ) PMID:22684036
- msna (moesin a): (Segmentation:20-25 somites, RNA in situ); (Segmentation:26+ somites, RNA in situ); 1 more
- ndrg4 (NDRG family member 4): (Pharyngula:Prim-5, RNA in situ) PMID:34665878
- nol4lb (nucleolar protein 4-like b): (Segmentation:26+ somites, RNA in situ) PMID:26934290
- ntd5 (ntl-dependent gene 5): (Segmentation:20-25 somites, RNA in situ); (Pharyngula:Prim-5, RNA in situ); 1 more
- pax2a (paired box 2a): (Pharyngula:Prim-5, RNA in situ) PMID:17727832; (Pharyngula:Prim-5, RNA in situ) PMID:32850778; 1 more
- phf20l1 (PHD finger protein 20 like 1): (Segmentation:26+ somites, RNA in situ); (Segmentation:20-25 somites, RNA in situ); 1 more
- prdm1a (PR domain containing 1a, with ZNF domain): (Pharyngula:Prim-5, RNA in situ) PMID:19123126; (Pharyngula:Prim-5, RNA in situ) PMID:15623803; 1 more
- rab11a (RAB11a, member RAS oncogene family): (Pharyngula:Prim-5, RNA in situ) PMID:31884948
- rab11ba (RAB11B, member RAS oncogene family, a): (Pharyngula:Prim-5, RNA in situ) PMID:31884948; (Segmentation:26+ somites, RNA in situ) PMID:31884948
- robo3 (roundabout, axon guidance receptor, homolog 3 (Drosophila)): (Pharyngula:Prim-5, RNA in situ); (Segmentation:20-25 somites, RNA in situ); 1 more
- s100v2 (S100 calcium binding protein V2): (Pharyngula:Prim-5, RNA in situ)
- sbno2b (strawberry notch homolog 2b): (Pharyngula:Prim-5, RNA in situ) PMID:20503374
- serpinb1 (serpin peptidase inhibitor, clade B (ovalbumin), member 1): (Segmentation:20-25 somites, RNA in situ); (Segmentation:26+ somites, RNA in situ); 1 more
- shha (sonic hedgehog signaling molecule a): (Pharyngula:Prim-5, RNA in situ) PMID:19123126
- smad9 (SMAD family member 9): (Segmentation:20-25 somites, RNA in situ); (Pharyngula:Prim-5, RNA in situ); 1 more
- sp8a (sp8 transcription factor a): (Pharyngula:Prim-5, RNA in situ)
- st6gal2b (ST6 beta-galactosamide alpha-2,6-sialyltranferase 2b): (Pharyngula:Prim-5, RNA in situ) PMID:20855889
- stap2b (signal transducing adaptor family member 2b): (Segmentation:26+ somites, RNA in situ); (Segmentation:20-25 somites, RNA in situ); 1 more
- tbx2a (T-box transcription factor 2a): (Pharyngula:Prim-5, RNA in situ) PMID:24130849
- uacab (uveal autoantigen with coiled-coil domains and ankyrin repeats b): (Segmentation:26+ somites, RNA in situ); (Segmentation:20-25 somites, RNA in situ); 1 more
- vcam1b (vascular cell adhesion molecule 1b): (Segmentation:20-25 somites, RNA in situ); (Pharyngula:Prim-5, RNA in situ); 1 more
- vgll4l (vestigial like 4 like): (Pharyngula:Prim-5, RNA in situ) PMID:29454044; (Pharyngula:Prim-5, RNA in situ) PMID:23559552

Structure: proctodeum
An inward fold on the surface of the embryonic ectoderm that develops into part of the anal passage.
Identifier: ZFA:0000066
Parent terms: is a anatomical entity; is a surface structure; part of gut
